Organism: Homo sapiens
Source: GenCC gene-disease validity submissions

Genes (1):
- NFE2L2 (NFE2 like bZIP transcription factor 2): limited (autosomal dominant, ClinGen) PMID:28233855 PMID:29018201; limited (autosomal dominant, Illumina) PMID:19344873 PMID:29018201; strong (autosomal dominant, Labcorp Genetics (formerly Invitae)) PMID:28135719 PMID:29018201; strong (autosomal dominant, G2P) PMID:29018201; 1 more

Disease: immunodeficiency, developmental delay, and hypohomocysteinemia
Identifier: MONDO:0060591
